GO term: lipid metabolic process
Species: Rattus norvegicus
Database: Gene Ontology annotations
Description: The chemical reactions and pathways involving lipids, compounds soluble in an organic solvent but not, or sparingly, in an aqueous solvent. Includes fatty acids; neutral fats, other fatty-acid esters, and soaps; long-chain (fatty) alcohols and waxes; sphingoids and other long-chain bases; glycolipids, phospholipids and sphingolipids; and carotenes, polyprenols, sterols, terpenes and other isoprenoids.
Identifier: GO:0006629
Synonyms: lipid metabolism
Parent terms: is a primary metabolic process
Child terms with annotated genes: fatty acid metabolic process (358); neutral lipid metabolic process (111); phospholipid metabolic process (339); sphingolipid metabolic process (142); isoprenoid metabolic process (137); steroid metabolic process (239); lipid biosynthetic process (505); lipid catabolic process (280); lipid modification (160); ether lipid metabolic process (23); glycerolipid metabolic process (327); fatty acid derivative metabolic process (69); liposaccharide metabolic process (101)
Aspect: biological process
Further genes annotated only to more specific terms: 942
Evidence codes: IBA biological aspect of ancestor; IDA direct assay; IEA electronic annotation; ISO sequence orthology; ISS sequence or structural similarity

Genes annotated directly (19):
- Pm20d1 (peptidase M20 domain containing 1): involved in, IBA; IEA; ISO
- Awat2 (acyl-CoA wax alcohol acyltransferase 2): involved in, IBA; IEA
- Agmo (alkylglycerol monooxygenase): involved in, ISS; IEA; ISO
- Lep (leptin): acts upstream of or within, ISO | involved in, IBA
- Dgat2l6 (diacylglycerol O-acyltransferase 2-like 6): involved in, IBA; IEA
- Apod (apolipoprotein D): involved in, ISS; IBA; ISO
- Adh1c (alcohol dehydrogenase 1C (class I), gamma polypeptide): involved in, IDA PMID:10094961
- Kbtbd2 (kelch repeat and BTB domain containing 2): acts upstream of or within positive effect, ISO
- Nr1h2 (nuclear receptor subfamily 1, group H, member 2): acts upstream of or within, ISO | involved in, IEA
- Mogat2 (monoacylglycerol O-acyltransferase 2): acts upstream of or within, ISO | involved in, IEA
- Enpp6 (ectonucleotide pyrophosphatase/phosphodiesterase 6): involved in, ISS; IBA; IEA; ISO
- Abhd5 (abhydrolase domain containing 5, lysophosphatidic acid acyltransferase): acts upstream of or within, IDA PMID:15136565
- Awat1 (acyl-CoA wax alcohol acyltransferase 1): involved in, IBA; IEA
- B4galt1 (beta-1,4-galactosyltransferase 1): involved in, ISS; ISO
- Alox12 (arachidonate 12-lipoxygenase, 12S type): involved in, ISS; ISO
- Oma1 (OMA1 zinc metallopeptidase): involved in, ISS; IEA; ISO
- Acox1 (acyl-CoA oxidase 1): involved in, ISS; IEA; ISO
- Nr1h3 (nuclear receptor subfamily 1, group H, member 3): acts upstream of or within, ISO | involved in, IEA
- Psap (prosaposin): acts upstream of or within, ISO | involved in, IEA; IBA

Genes annotated directly: involved in, IEA (82):
- Plcb1 (phospholipase C beta 1)
- Pla2g1b (phospholipase A2 group IB)
- Srd5a3 (steroid 5 alpha-reductase 3)
- Plch2 (phospholipase C, eta 2)
- Pnpla3 (patatin like domain 3, 1-acylglycerol-3-phosphate O-acyltransferase)
- Scd3 (stearoyl-coenzyme A desaturase 3)
- Gdpd3 (glycerophosphodiester phosphodiesterase domain containing 3)
- Gdpd2 (glycerophosphodiester phosphodiesterase domain containing 2)
- Pctp (phosphatidylcholine transfer protein)
- Plcg2 (phospholipase C, gamma 2)
- AABR07034648.1
- Plin1 (perilipin 1)
- Srd5a1 (steroid 5 alpha-reductase 1)
- Dagla (diacylglycerol lipase, alpha)
- Cyp8b1 (cytochrome P450 family 8 subfamily B member 1)
- Pnpla5 (patatin like domain 5, triacylglycerol lipase)
- Tecrl2 (trans-2,3-enoyl-CoA reductase like 2)
- Pla2g15 (phospholipase A2, group XV)
- Lipj (lipase family member J)
- Dgat2 (diacylglycerol O-acyltransferase 2)
- Pnpla1 (patatin like domain 1, omega-hydroxyceramide transacylase)
- Pla2g6 (phospholipase A2 group VI)
- Pnpla2 (patatin like domain 2, triacylglycerol lipase)
- Mogat1 (monoacylglycerol O-acyltransferase 1)
- AABR07054614.1
- Ptgis (prostaglandin I2 synthase)
- Pnpla6 (patatin like domain 6, lysophospholipase)
- Degs1l1 (delta(4)-desaturase, sphingolipid 1 like 1)
- Pla1a (phospholipase A1 member A)
- Gpam (glycerol-3-phosphate acyltransferase, mitochondrial)
- Degs1 (delta(4)-desaturase, sphingolipid 1)
- Tecrl (trans-2,3-enoyl-CoA reductase-like)
- Gdpd4 (glycerophosphodiester phosphodiesterase domain containing 4)
- Plcd3 (phospholipase C, delta 3)
- Plcb3 (phospholipase C beta 3)
- Plcg1 (phospholipase C, gamma 1)
- Plb1 (phospholipase B1)
- Cyp4a8 (cytochrome P450, family 4, subfamily a, polypeptide 8)
- Plch1 (phospholipase C, eta 1)
- Plcxd3 (phosphatidylinositol-specific phospholipase C, X domain containing 3)
- Nr1h5 (nuclear receptor subfamily 1, group H, member 5)
- Pnpla7 (patatin like domain 7, lysophospholipase)
- Plcl2 (phospholipase C-like 2)
- Lipi (lipase I)
- Plcl1 (phospholipase C-like 1)
- Plcxd2 (phosphatidylinositol-specific phospholipase C, X domain containing 2)
- Plcb2 (phospholipase C, beta 2)
- Gnpat (glyceronephosphate O-acyltransferase)
- Degs1l2 (delta(4)-desaturase, sphingolipid 1 like 2)
- Plcxd1 (phosphatidylinositol-specific phospholipase C, X domain containing 1)
- Plcz1 (phospholipase C, zeta 1)
- Srd5a2 (steroid 5 alpha-reductase 2)
- Lipc (lipase C, hepatic type)
- Mogat3 (monoacylglycerol O-acyltransferase 3)
- Lipo1 (lipase, member O1)
- Gdpd1 (glycerophosphodiester phosphodiesterase domain containing 1)
- Pnliprp1 (pancreatic lipase-related protein 1)
- Scd4 (stearoyl-coenzyme A desaturase 4)
- Daglb (diacylglycerol lipase, beta)
- Apoc2 (apolipoprotein C2)
- Plcd4 (phospholipase C, delta 4)
- Degs2 (delta(4)-desaturase, sphingolipid 2)
- Plcb4 (phospholipase C, beta 4)
- Fa2h (fatty acid 2-hydroxylase)
- Gdpd5 (glycerophosphodiester phosphodiesterase domain containing 5)
- Lipg (lipase G, endothelial type)
- Akr1b10 (aldo-keto reductase family 1 member B10)
- Acad8 (acyl-CoA dehydrogenase family, member 8)
- Liph (lipase H)
- Akr1b15 (aldo-keto reductase family 1 member B15)
- Plcd1 (phospholipase C, delta 1)
- Pnliprp2 (pancreatic lipase related protein 2)
- Lpl (lipoprotein lipase)
- Tecr (trans-2,3-enoyl-CoA reductase)
- Gpcpd1 (glycerophosphocholine phosphodiesterase 1)
- Pnpla8 (patatin like domain 8, phospholipase A2)
- Gde1 (glycerophosphodiester phosphodiesterase 1)
- Plce1 (phospholipase C, epsilon 1)
- Pnpla4 (patatin like domain 4, phospholipase and triacylglycerol lipase)
- Gpat2 (glycerol-3-phosphate acyltransferase 2, mitochondrial)
- Scd2 (stearoyl-Coenzyme A desaturase 2)
- Aacs (acetoacetyl-CoA synthetase)

Genes annotated directly: involved in, ISO (10):
- Acsl4 (acyl-CoA synthetase long-chain family member 4)
- Alox15 (arachidonate 15-lipoxygenase)
- Alox15b (arachidonate 15-lipoxygenase, type B)
- Angptl8 (angiopoietin-like 8)
- Atf2 (activating transcription factor 2)
- Hmgcl (3-hydroxy-3-methylglutaryl-CoA lyase)
- Lpin2 (lipin 2)
- Mgst3 (microsomal glutathione S-transferase 3)
- Mtln (mitoregulin)
- Slc16a11 (solute carrier family 16, member 11)

Genes annotated directly: involved in, IBA (7):
Lipk Fam135b Abhd15 Tmem43 Lipn Abhd11 Lipm

Genes annotated directly: acts upstream of or within, ISO (60):
- Dram1 (DNA-damage regulated autophagy modulator 1)
- Scap (SREBF chaperone)
- Lipa (lipase A, lysosomal acid type)
- Pck1 (phosphoenolpyruvate carboxykinase 1)
- Fabp1 (fatty acid binding protein 1)
- Cd2ap (CD2-associated protein)
- Fkrp (fukutin related protein)
- Prlh (prolactin releasing hormone)
- Nkx1-1 (NK1 homeobox 1)
- Cidea (cell death-inducing DFFA-like effector a)
- Inhba (inhibin subunit beta A)
- Zfp870 (zinc finger protein 870)
- Pmp22 (peripheral myelin protein 22)
- Fabp2 (fatty acid binding protein 2)
- Lrp10 (LDL receptor related protein 10)
- Gpx1 (glutathione peroxidase 1)
- Il1rn (interleukin 1 receptor antagonist)
- Wnt10b (Wnt family member 10B)
- Pex5 (peroxisomal biogenesis factor 5)
- Crkl (CRK like proto-oncogene, adaptor protein)
- Hacl1 (2-hydroxyacyl-CoA lyase 1)
- Gpr180 (G protein-coupled receptor 180)
- Hps6 (HPS6, biogenesis of lysosomal organelles complex 2 subunit 3)
- Mir423 (microRNA 423)
- Fabp5 (fatty acid binding protein 5)
- Alms1 (ALMS1, centrosome and basal body associated protein)
- Hnf4a (hepatocyte nuclear factor 4, alpha)
- Zmpste24 (zinc metallopeptidase STE24)
- Tnxb (tenascin XB)
- Ptpn11 (protein tyrosine phosphatase, non-receptor type 11)
- Scp2 (sterol carrier protein 2)
- Atp5f1a (ATP synthase F1 subunit alpha)
- Crk (CRK proto-oncogene, adaptor protein)
- Blvra (biliverdin reductase A)
- Gimap6 (GTPase, IMAP family member 6)
- Bbs1 (Bardet-Biedl syndrome 1)
- Lpin1 (lipin 1)
- Atp5f1b (ATP synthase F1 subunit beta)
- Hsd17b1 (hydroxysteroid (17-beta) dehydrogenase 1)
- Apoe (apolipoprotein E)
- Trpv1 (transient receptor potential cation channel, subfamily V, member 1)
- Inppl1 (inositol polyphosphate phosphatase-like 1)
- Dio2 (iodothyronine deiodinase 2)
- Ldlr (low density lipoprotein receptor)
- Ppard (peroxisome proliferator-activated receptor delta)
- Ppara (peroxisome proliferator activated receptor alpha)
- Nphp3 (nephrocystin 3)
- Hps1 (HPS1, biogenesis of lysosomal organelles complex 3 subunit 1)
- Acaca (acetyl-CoA carboxylase alpha)
- Scly (selenocysteine lyase)
- Etnppl (ethanolamine-phosphate phospho-lyase)
- Naa40 (N(alpha)-acetyltransferase 40, NatD catalytic subunit)
- Star (steroidogenic acute regulatory protein)
- Lamp3 (lysosome associated membrane protein 3)
- Cnpy4 (canopy FGF signaling regulator 4)
- Errfi1 (ERBB receptor feedback inhibitor 1)
- Umod (uromodulin)
- Mttp (microsomal triglyceride transfer protein)
- Apob (apolipoprotein B)
- Mbtps1 (membrane-bound transcription factor peptidase, site 1)

Genes annotated directly: involved in, IEA; IBA (9):
Fads3 Fads1 Lcat Sftpb Fads6 Fads2b Psapl1 Lipf Fads2

Genes annotated directly: involved in, IEA; ISO (5):
- C1h19orf12 (similar to human chromosome 19 open reading frame 12)
- Mgst2 (microsomal glutathione S-transferase 2)
- Pnlip (pancreatic lipase)
- Ptges2 (prostaglandin E synthase 2)
- Slc16a1 (solute carrier family 16 member 1)
